# PD233702

Organism: Homo sapiens
Source: Probes & Drugs

Targets (4):
- TDP1 (tyrosyl-DNA phosphodiesterase 1): biochemical pActivity 4.05
- FFP: biochemical pActivity 4.45
- PKM (pyruvate kinase M1/2): biochemical pActivity 4.7
- AMPC: biochemical pActivity 6.15
